ARID1B (AT-rich interaction domain 1B)
Homo sapiens, TFLink, small-scale evidence

Targets (1):
- IGH (immunoglobulin heavy locus): inferred by curator [TRRUST]; PMID 29087512, 18981111
